GO term: fungal-type vacuole membrane
Species: Candida parapsilosis CDC317
Database: Gene Ontology annotations
Description: The lipid bilayer surrounding a vacuole, the shape of which correlates with cell cycle phase. The membrane separates its contents from the cytoplasm of the cell. An example of this structure is found in Saccharomyces cerevisiae.
Identifier: GO:0000329
Synonyms: membrane of vacuole with cell cycle-correlated morphology
Parent terms: is a lytic vacuole membrane; part of fungal-type vacuole
Aspect: cellular component
Evidence codes: IEA electronic annotation

Genes annotated directly: located in, IEA (11):
- PEP12 (SNAP receptor)
- ATG9 (autophagy protein)
- CPAR2_504120 (uncharacterized protein)
- VPS27 (ESCRT-0 subunit protein)
- HSE1 (ESCRT-0 subunit protein)
- IML1 (Iml1p)
- CPAR2_205010 (TOR complex subunit)
- CPAR2_107960 (amino acid transporter)
- ATG1 (serine/threonine protein kinase)
- CPAR2_808640 (uncharacterized protein)
- PTC6 (type 2C protein phosphatase)
